# GO0050966 detection of mechanical stimulus involved in sensory perception of pain

Organism: Rattus norvegicus
Source: miEAA, miRWalk GO mature

microRNAs (1):
rno-miR-132-3p
